Organism: Xenopus tropicalis
Source: Gene Ontology annotations
Aspect: molecular function
Evidence codes: IBA biological aspect of ancestor; IEA electronic annotation

Genes annotated directly (1):
- nudt6 (nudix hydrolase 6): enables, IBA

Genes annotated directly: enables, IEA (32):
idh3a me2 ctbp2 idh3b hibadh aox3 ctbp2l phgdh sirt2 sirt4 idh1 me3 ndufs2 htatip2 ugdhl LOC100498522 glyr1 gpd1l me1 gapdh idh3g gpd1 aox1 ugdh LOC594879
idh2 grhpr.2 grhpr ctbp1 ndufv1 parp1 LOC101732858

Further genes annotated to more specific terms (12):
- sirt3 (sirtuin 3)
- sirt1 (sirtuin 1)
- hadh (hydroxyacyl-CoA dehydrogenase)
- cryl1 (crystallin lambda 1)
- sirt7 (sirtuin 7)
- sirt3.2 (sirtuin (silent mating type information regulation 2 homolog) 3, gene 2)
- sirt6 (sirtuin 6)
- qdpr (quinoid dihydropteridine reductase)
- uxs1 (UDP-glucuronate decarboxylase 1)
- hadha (hydroxyacyl-CoA dehydrogenase trifunctional multienzyme complex subunit alpha)
- ehhadh (enoyl-CoA, hydratase/3-hydroxyacyl CoA dehydrogenase)
- sirt5 (sirtuin 5)

GO term: NAD binding
Binding to nicotinamide adenine dinucleotide, a coenzyme involved in many redox and biosynthetic reactions; binding may be to either the oxidized form, NAD+, or the reduced form, NADH.
Identifier: GO:0051287
Synonyms: nicotinamide adenine dinucleotide binding
Parent terms: is a adenyl nucleotide binding
Child terms with annotated genes: NAD+ binding (13); NADH binding (1)
